# GOBP_INDOLE_CONTAINING_COMPOUND_METABOLIC_PROCESS

Organism: Homo sapiens
Source: MSigDB 2026.2.Hs, GO biological process

indole-containing compound metabolic process

Members (25):
AANAT, ACMSD, AFMID, ALDH9A1, ASMT, ATP7A, DDC, HAAO, HTR1A, IDO1, IDO2, IL4I1, KMO, KYNU, MAOA, MAOB, NADSYN1, NMNAT2, QPRT, RNF180, SULT1A3, SULT1A4, TDO2, TPH1, TPH2

Exact source: GO:0042430
